# gga-miR-7463-5p

Organism: Gallus gallus
Source: miRDB v6.0
Method: targets predicted by MirTarget, scored from 50 to 100; a score above 80 is most likely real

Predicted targets, score 80 to 90 (19):
- ABCC10 (ATP binding cassette subfamily C member 10)
- ANKRD28 (ankyrin repeat domain 28)
- ARK2N (arkadia (RNF111) N-terminal like PKA signaling regulator 2N)
- COL5A2 (collagen type V alpha 2 chain)
- GPC4 (glypican 4)
- KIAA0319 (KIAA0319)
- LOC416696 (collagen, type VII, alpha 1-like)
- LOC770026 (OX-2 membrane glycoprotein-like)
- MAP2K4 (mitogen-activated protein kinase kinase 4)
- NPW (neuropeptide W)
- OCIAD2 (OCIA domain containing 2)
- PLEKHB2 (pleckstrin homology domain containing B2)
- PRKCE (protein kinase C epsilon)
- SGTA (small glutamine rich tetratricopeptide repeat containing alpha)
- STIM2 (stromal interaction molecule 2)
- SYTL5 (synaptotagmin like 5)
- TWIST1 (twist family bHLH transcription factor 1)
- USP42 (ubiquitin specific peptidase 42)
- VSTM2A (V-set and transmembrane domain containing 2A)

Predicted targets, score 90 to 100 (5):
KCNK9 PPM1H RIMS4 SH3KBP1 SLC16A8

Transcript models since retired from RefSeq, score 80 or more (8):
- XM_015282688
- XM_004949035
- XM_004937558
- XM_015273097
- XM_015302540
- XM_004946111
- XM_015289203
- XM_015289202
